# glutamatergic synapse (GO:0098978)

Organism: Mus musculus
Source: miEAA, GO Annotations indirect mature

microRNAs (466):
mmu-miR-291a-3p, mmu-miR-465b-5p, mmu-miR-676-3p, mmu-miR-297c-5p, mmu-miR-3101-5p, mmu-miR-192-5p, mmu-miR-511-5p, mmu-miR-696, mmu-miR-155-3p, mmu-miR-412-3p, mmu-miR-125a-5p, mmu-miR-1306-5p, mmu-miR-18a-5p, mmu-miR-302a-3p, mmu-miR-568, mmu-miR-210-3p, mmu-miR-295-3p, mmu-miR-3097-5p, mmu-miR-3100-3p, mmu-miR-669k-3p, mmu-miR-546, mmu-miR-124-3p, mmu-miR-1194, mmu-miR-466q, mmu-miR-494-3p,
mmu-miR-27a-3p, mmu-miR-7013-3p, mmu-miR-377-3p, mmu-miR-449c-5p, mmu-miR-362-5p, mmu-miR-3961, mmu-miR-363-3p, mmu-miR-3572-3p, mmu-miR-1251-5p, mmu-miR-298-5p, mmu-miR-466n-5p, mmu-miR-467f, mmu-miR-200c-3p, mmu-miR-344d-3p, mmu-miR-467g, mmu-miR-429-3p, mmu-miR-7a-5p, mmu-miR-151-3p, mmu-miR-743a-3p, mmu-miR-491-5p, mmu-miR-214-3p, mmu-miR-342-3p, mmu-miR-20a-5p, mmu-miR-155-5p, mmu-miR-3059-5p,
mmu-miR-17-5p, mmu-miR-1905, mmu-miR-1198-5p, mmu-miR-384-3p, mmu-miR-5120, mmu-let-7d-5p, mmu-miR-666-3p, mmu-miR-5125, mmu-miR-3082-5p, mmu-miR-592-5p, mmu-miR-3964, mmu-miR-1955-3p, mmu-miR-1968-5p, mmu-miR-3090-5p, mmu-miR-384-5p, mmu-miR-146a-5p, mmu-miR-122-5p, mmu-miR-804, mmu-miR-1195, mmu-miR-92a-3p, mmu-miR-182-5p, mmu-miR-449b, mmu-let-7e-5p, mmu-miR-329-3p, mmu-miR-764-3p,
mmu-miR-3110-5p, mmu-miR-290a-3p, mmu-miR-743b-3p, mmu-miR-3967, mmu-miR-883a-3p, mmu-miR-466p-3p, mmu-miR-3102-5p, mmu-miR-106a-5p, mmu-miR-3087-3p, mmu-miR-3064-5p, mmu-miR-199b-3p, mmu-miR-466f-3p, mmu-miR-466o-3p, mmu-miR-1224-5p, mmu-miR-19a-3p, mmu-miR-15b-5p, mmu-miR-876-5p, mmu-miR-5107-5p, mmu-miR-669i, mmu-miR-540-5p, mmu-miR-22-3p, mmu-miR-29c-3p, mmu-miR-544-5p, mmu-miR-106b-5p, mmu-miR-98-5p,
mmu-miR-1892, mmu-miR-1964-5p, mmu-miR-3473c, mmu-miR-5130, mmu-miR-503-5p, mmu-miR-706, mmu-miR-3105-3p, mmu-miR-883b-5p, mmu-miR-322-5p, mmu-miR-466i-3p, mmu-miR-203-5p, mmu-miR-3084-3p, mmu-miR-215-5p, mmu-miR-7008-3p, mmu-miR-741-3p, mmu-miR-146b-5p, mmu-miR-367-3p, mmu-miR-5110, mmu-miR-30c-5p, mmu-miR-374b-5p, mmu-miR-466d-3p, mmu-miR-15a-5p, mmu-miR-380-3p, mmu-miR-3071-5p, mmu-miR-448-3p,
mmu-miR-3065-5p, mmu-miR-544-3p, mmu-miR-205-5p, mmu-miR-1981-5p, mmu-miR-532-5p, mmu-miR-105, mmu-miR-10a-5p, mmu-miR-3085-3p, mmu-miR-411-5p, mmu-miR-5106, mmu-miR-211-5p, mmu-miR-1896, mmu-miR-669f-3p, mmu-miR-466n-3p, mmu-miR-1943-5p, mmu-miR-466g, mmu-miR-1904, mmu-miR-669g, mmu-miR-200a-3p, mmu-miR-466d-5p, mmu-miR-136-5p, mmu-miR-876-3p, mmu-miR-7068-3p, mmu-miR-376c-3p, mmu-miR-675-3p,
mmu-miR-495-3p, mmu-miR-1954, mmu-miR-1950, mmu-miR-362-3p, mmu-miR-1907, mmu-miR-758-3p, mmu-miR-1264-3p, mmu-miR-103-3p, mmu-miR-202-5p, mmu-miR-488-3p, mmu-miR-33-5p, mmu-miR-425-5p, mmu-miR-465c-5p, mmu-miR-216a-5p, mmu-miR-3106-5p, mmu-miR-183-5p, mmu-miR-509-3p, mmu-miR-590-3p, mmu-miR-761, mmu-miR-184-3p, mmu-miR-1961, mmu-miR-3093-5p, mmu-miR-710, mmu-miR-34b-3p, mmu-miR-669h-5p,
mmu-miR-128-3p, mmu-miR-1187, mmu-miR-582-5p, mmu-miR-126a-5p, mmu-miR-1946b, mmu-miR-882, mmu-miR-299a-3p, mmu-miR-669d-5p, mmu-miR-674-5p, mmu-miR-339-5p, mmu-miR-10b-5p, mmu-miR-7a-1-3p, mmu-miR-3103-3p, mmu-miR-1927, mmu-miR-363-5p, mmu-miR-669c-3p, mmu-miR-5135, mmu-miR-669h-3p, mmu-miR-669o-3p, mmu-miR-181b-5p, mmu-miR-5121, mmu-miR-5127, mmu-miR-3067-5p, mmu-miR-186-5p, mmu-miR-133a-3p,
mmu-miR-30b-5p, mmu-miR-466p-5p, mmu-miR-466a-3p, mmu-miR-669m-5p, mmu-miR-379-5p, mmu-miR-539-5p, mmu-miR-93-5p, mmu-miR-29b-1-5p, mmu-miR-297b-5p, mmu-miR-361-5p, mmu-miR-195a-5p, mmu-miR-1902, mmu-miR-1191a, mmu-miR-23b-3p, mmu-miR-5098, mmu-miR-3097-3p, mmu-miR-294-3p, mmu-miR-34c-5p, mmu-miR-7018-3p, mmu-miR-200b-3p, mmu-miR-466l-3p, mmu-miR-692, mmu-miR-1960, mmu-miR-6365, mmu-miR-669m-3p,
mmu-miR-490-5p, mmu-miR-129-2-3p, mmu-miR-297b-3p, mmu-miR-3078-5p, mmu-let-7b-5p, mmu-miR-668-3p, mmu-miR-7a-2-3p, mmu-miR-489-3p, mmu-miR-669b-5p, mmu-miR-3102-3p, mmu-miR-99b-5p, mmu-miR-369-3p, mmu-miR-466m-3p, mmu-miR-27b-3p, mmu-miR-653-5p, mmu-miR-3113-5p, mmu-miR-1897-5p, mmu-miR-137-3p, mmu-miR-1958, mmu-miR-466c-3p, mmu-miR-124-5p, mmu-miR-199a-3p, mmu-miR-7073-3p, mmu-miR-149-5p, mmu-miR-3057-5p,
mmu-miR-3108-5p, mmu-miR-499-5p, mmu-miR-1894-5p, mmu-miR-677-5p, mmu-miR-883a-5p, mmu-miR-6902-3p, mmu-miR-433-3p, mmu-miR-26b-5p, mmu-miR-143-3p, mmu-miR-669n, mmu-miR-292a-5p, mmu-let-7c-5p, mmu-miR-99a-5p, mmu-miR-665-3p, mmu-miR-466b-3p, mmu-miR-185-5p, mmu-miR-466m-5p, mmu-miR-873a-5p, mmu-miR-5128, mmu-miR-694, mmu-miR-218-5p, mmu-miR-199a-5p, mmu-miR-370-3p, mmu-miR-3471, mmu-miR-144-3p,
mmu-miR-145a-5p, mmu-miR-466e-5p, mmu-miR-30e-5p, mmu-miR-883b-3p, mmu-miR-878-5p, mmu-miR-1946a, mmu-miR-759, mmu-miR-449a-5p, mmu-miR-680, mmu-miR-5113, mmu-miR-101b-3p, mmu-miR-330-5p, mmu-miR-130a-3p, mmu-miR-5119, mmu-miR-669c-5p, mmu-miR-466k, mmu-miR-466h-3p, mmu-miR-669j, mmu-miR-5124a, mmu-miR-881-3p, mmu-miR-466j, mmu-miR-465a-5p, mmu-miR-223-3p, mmu-miR-187-3p, mmu-miR-496a-3p,
mmu-miR-1903, mmu-miR-19b-3p, mmu-miR-125b-2-3p, mmu-miR-296-3p, mmu-miR-323-5p, mmu-miR-291b-3p, mmu-miR-28b, mmu-miR-1199-5p, mmu-miR-344-3p, mmu-miR-325-3p, mmu-miR-1930-5p, mmu-miR-324-3p, mmu-miR-125b-5p, mmu-miR-148b-3p, mmu-let-7a-5p, mmu-miR-1894-3p, mmu-miR-5126, mmu-miR-34b-5p, mmu-miR-26a-5p, mmu-miR-148a-3p, mmu-miR-30a-5p, mmu-miR-320-3p, mmu-miR-451a, mmu-miR-343, mmu-miR-381-3p,
mmu-miR-188-3p, mmu-miR-687, mmu-let-7i-5p, mmu-miR-669a-3-3p, mmu-miR-1192, mmu-miR-92b-3p, mmu-miR-770-3p, mmu-miR-742-3p, mmu-miR-100-5p, mmu-miR-1193-5p, mmu-miR-1969, mmu-miR-1912-3p, mmu-miR-466l-5p, mmu-miR-3089-3p, mmu-miR-452-5p, mmu-miR-212-3p, mmu-miR-1971, mmu-miR-3082-3p, mmu-miR-875-3p, mmu-miR-335-3p, mmu-miR-7026-3p, mmu-miR-3089-5p, mmu-miR-383-5p, mmu-miR-382-5p, mmu-miR-691,
mmu-miR-5101, mmu-miR-760-5p, mmu-miR-599, mmu-miR-204-5p, mmu-miR-721, mmu-miR-434-3p, mmu-miR-142a-5p, mmu-miR-153-3p, mmu-miR-152-3p, mmu-miR-709, mmu-miR-3470b, mmu-miR-146a-3p, mmu-miR-672-5p, mmu-miR-29a-3p, mmu-miR-216b-5p, mmu-miR-207, mmu-miR-872-5p, mmu-miR-1931, mmu-miR-344f-5p, mmu-miR-16-5p, mmu-miR-717, mmu-miR-130b-3p, mmu-miR-1197-3p, mmu-miR-101a-3p, mmu-let-7g-5p,
mmu-miR-1188-5p, mmu-miR-667-3p, mmu-miR-466h-5p, mmu-miR-297a-5p, mmu-miR-22-5p, mmu-miR-743b-5p, mmu-miR-141-3p, mmu-miR-409-5p, mmu-miR-30d-5p, mmu-miR-1b-5p, mmu-miR-686, mmu-miR-194-5p, mmu-miR-181d-5p, mmu-miR-3470a, mmu-miR-129-5p, mmu-miR-466e-3p, mmu-miR-31-5p, mmu-miR-7023-3p, mmu-miR-574-5p, mmu-miR-541-5p, mmu-miR-129-1-3p, mmu-miR-346-5p, mmu-miR-139-5p, mmu-miR-140-5p, mmu-miR-5122,
mmu-miR-690, mmu-miR-135a-5p, mmu-miR-344g-5p, mmu-miR-679-3p, mmu-miR-700-3p, mmu-miR-150-5p, mmu-miR-410-3p, mmu-miR-188-5p, mmu-miR-1a-3p, mmu-miR-669a-3p, mmu-miR-542-3p, mmu-miR-3969, mmu-miR-3473a, mmu-miR-292a-3p, mmu-miR-32-5p, mmu-miR-327, mmu-miR-683, mmu-miR-28c, mmu-miR-34a-5p, mmu-miR-132-3p, mmu-miR-3074-2-3p, mmu-miR-181c-5p, mmu-miR-9-5p, mmu-miR-301a-3p, mmu-miR-673-5p,
mmu-miR-342-5p, mmu-miR-1839-3p, mmu-miR-182-3p, mmu-miR-376b-3p, mmu-miR-1843b-5p, mmu-miR-471-3p, mmu-miR-301b-3p, mmu-miR-23a-3p, mmu-miR-497a-5p, mmu-miR-181a-5p, mmu-miR-206-3p, mmu-miR-350-3p, mmu-miR-511-3p, mmu-miR-713, mmu-miR-467a-5p, mmu-miR-290a-5p, mmu-miR-29b-3p, mmu-let-7f-5p, mmu-miR-344e-3p, mmu-miR-3098-3p, mmu-miR-375-3p, mmu-miR-190a-5p, mmu-miR-5116, mmu-miR-302b-3p, mmu-miR-1983,
mmu-miR-378a-3p, mmu-miR-3473d, mmu-miR-466i-5p, mmu-miR-1970, mmu-miR-466a-5p, mmu-miR-302d-3p, mmu-miR-712-5p, mmu-miR-7b-5p, mmu-miR-3074-5p, mmu-miR-25-3p, mmu-miR-323-3p, mmu-miR-1906, mmu-miR-24-3p, mmu-miR-543-3p, mmu-miR-340-5p, mmu-miR-346-3p
